GO term: tryptophanyl-tRNA aminoacylation
Species: Nakaseomyces glabratus CBS 138
Database: Gene Ontology annotations
Description: The process of coupling tryptophan to tryptophanyl-tRNA, catalyzed by tryptophanyl-tRNA synthetase. The tryptophanyl-tRNA synthetase is a class-I synthetase. The activated amino acid is transferred to the 2'-OH group of a tryptophan-accetping tRNA. The 2'-O-aminoacyl-tRNA will ultimately migrate to the 3' position via transesterification.
Identifier: GO:0006436
Parent terms: is a tRNA aminoacylation for protein translation
Aspect: biological process
Evidence codes: IEA electronic annotation

Genes annotated directly (2):
- CAGL0M08624g: acts upstream of or within, IEA
- CAGL0I07579g: acts upstream of or within, IEA
